# catalytic activity, acting on a nucleic acid

Organism: Canis lupus familiaris
Source: Gene Ontology annotations
Aspect: molecular function
Further genes annotated only to more specific terms: 639
Evidence codes: IEA electronic annotation

Catalytic activity that acts to modify a nucleic acid.

Genes annotated directly: enables, IEA (4):
POLG, METTL14, NAT10, METTL4

Identifier: GO:0140640
Parent terms: is a catalytic activity
Child terms with annotated genes: helicase activity (122); nuclease activity (176); mRNA cytidine N-acetyltransferase activity (1); catalytic activity, acting on DNA (279); catalytic activity, acting on RNA (375); annealing activity (7); G-quadruplex unwinding activity (5)
